Organism: Drosophila melanogaster
Source: FlyEnrichr library GO Molecular Function 2018
Set type: genes annotated to a Gene Ontology molecular function

Genes (18):
- CG12375 (uncharacterized protein)
- Dis3 (Dis3)
- trsn (translin)
- Rtc1 (Rtc1)
- CG2145 (uncharacterized protein)
- zuc (zucchini)
- Clp (Clipper)
- RNASEK (Ribonuclease kappa)
- Cpsf73 (Cleavage and polyadenylation specificity factor 73)
- CG2972 (uncharacterized protein)
- AGO2 (Argonaute 2)
- Ire1 (Inositol-requiring enzyme-1)
- Trax (Translin associated factor X)
- CG11269 (uncharacterized protein)
- RNaseX25 (Ribonuclease X25)
- EndoG (Endonuclease G)
- EndoU (Endoribonuclease U-specific)
- Smg6 (Smg6)

Gene set: endoribonuclease activity (GO:0004521)
